Organism: Drosophila melanogaster
Source: Gene Ontology annotations
Aspect: biological process
Evidence codes: IMP mutant phenotype

Genes annotated directly (5):
- Cen (Centrocortin): involved in, IMP PMID:19427213
- sub (subito): involved in, IMP PMID:11973304
- Prat (Phosphoribosylamidotransferase): involved in, IMP PMID:15611171
- alphaTub67C (alpha-Tubulin at 67C): involved in, IMP PMID:9490633
- cnn (centrosomin): involved in, IMP PMID:19427213; IMP PMID:19528326

GO term: embryonic cleavage
The first few specialized divisions of an activated animal egg.
Identifier: GO:0040016
Parent terms: is a cell division; part of embryo development
